Phenotype: growth auxotrophic for methionine
Species: Schizosaccharomyces pombe
Database: PomBase single-locus phenotype annotations
Description: Auxotrophy in which a cell is unable to synthesize methionine, and therefore requires methionine in the medium for vegetative cell growth.
Identifier: FYPO:0000040
Synonyms: growth auxotrophic for methionine during vegetative growth; methionine auxotrophy
Parent terms: is a auxotrophy
Child terms with annotated genes: growth auxotrophic for lysine and methionine (1); growth auxotrophic for methionine and purine (1)

Genes whose perturbation gives this phenotype (11):
- met14 (adenylyl-sulfate kinase): met14delta (deletion, cell growth assay) PMID:16436428
- sua1 (sulfate adenylyltransferase): sua1- (unknown, Not assayed or wild type, cell growth assay) PMID:17622533; sua1delta (deletion, cell growth assay) PMID:27558664
- met1 (uroporphyrin methyltransferase): met1- (unknown, Not assayed or wild type, cell growth assay) PMID:17248775
- met16 (phosphoadenylyl-sulfate reductase (thioredoxin)): met16delta (deletion, cell growth assay) PMID:16436428; met16- (unknown, Not assayed or wild type, cell growth assay) PMID:17622533
- met11 (methylenetetrahydrofolate reductase Met11): met11delta (deletion, cell growth assay) PMID:12112238; met11-1 (unknown, Not assayed or wild type, cell growth assay) PMID:12112238
- met6 (homoserine O-acetyltransferase Met6): met6-31 (unknown, Not assayed or wild type, cell growth assay) PMID:9829945; met6delta (deletion, cell growth assay) PMID:24118096; met6delta (deletion, cell growth assay) PMID:16436428; 1 more
- met9 (methylenetetrahydrofolate reductase Met9): met9-3 (unknown, Not assayed or wild type, cell growth assay) PMID:12112238; met5- (unknown, Not assayed or wild type, cell growth assay) PMID:17248775; met9::ura4+ (disruption, Null, cell growth assay) PMID:12112238
- sir1 (sulfite reductase beta subunit Sir1): sir1- (unknown, Not assayed or wild type, cell growth assay) PMID:17622533
- met3 (cystathionine gamma-synthase): met3- (unknown, Not assayed or wild type, cell growth assay) PMID:17248775
- met8 (siroheme synthase): met8delta (deletion, cell growth assay) PMID:27558664
- mms19 (TFIIH regulator Mms19): mms19delta (deletion, cell growth assay) PMID:21725325

Further genes annotated to more specific terms (2):
sod1, met26
